Signature: Breast_Pothuri10_526genes
Species: Homo sapiens
Database: GeneSigDB
Description: Supplemental Table S4.  Genes differentially expressed in ovarian cystic epithelium compared to ovarian surface epithelium. \FC(C)\" refers to the fold-change in ovarian cystic epithelium compared to "
Tissue: Ovarian
Study organism: Human
Platform: affy_U133A
Source paper: PMID 20436685, ST4-21

Genes (516):
NLRP2, RDH8, MMP15, MAPK7, HTRA1, PTPRR, MGRN1, BAX, DKK3, GNB5, LLPH, HMG20B, CD163, CHD9, CKMT1A, BMI1, BPGM, ISCU, SEC62, IGHV5-78, GAS1, LILRB4, GABRA6, CACNA1H, SUPT6H,
BASP1, DLX6, ANK2, ITGA2B, SIGMAR1, SPCS3, DEFA4, UBE2I, CRIM1, RP4-604K5.1, KTN1, EIF1, SHC1, DNAJB1, MT2A, CLIC4, HOXB8, RNF34, IFIT5, CLSTN2, ADAR, KLK2, POLR2M, ING1, FGFR1,
LCOR, OPCML, MEP1A, MAX, GUK1, NCR1, ARHGEF3, ETV1, RP11-286E11.2, SNCA, HFE, CEP250, TNNT2, CLDND1, PRB2, CLOCK, ITGB1, ARK2N, CASKIN2, EXOG, SERINC5, HLF, IGHG1, CCR7, TSPY10,
DAB2, KCNJ8, TOB1, PIP4K2B, RP11-473I1.1, DIPK1A, OBSL1, CSPG4, RPL27, NPAS3, SYNPO2, MOXD1, ACVR1B, C1R, NOX4, ALDH3B2, KNL1, TSPYL1, CXCR6, MAPT, KPTN, UROD, TLE4, TSC2, MSTO1,
KHK, RNF10, ZFAND5, SERPINA1, STX1A, STX5, OTUB2, B3GALT2, PDE3A, MT1H, NFIB, UCP3, SEC31A, MXRA5, TMEM259, NEDD9, C7, SUV39H2, SCG3, PDLIM7, LGALS8, MYO9B, AKR1C2, SBSPON, NUMB,
SRSF2, B4GALT4, KDR, MIDEAS, ASB1, CD81, ME1, LOXL1, ID3, TRIO, ASGR2, RABEP2, TNS1, FXR2, NR4A1, UPK3BL1, FARSA, AP5Z1, SPTBN1, HOXD11, FOS, DCN, RND2, ARC, HTR6,
ARCN1, ZFHX3, SLC6A2, PRRC2A, MBNL1, MIR671, CEP63, BNC1, LGALS3, TNP2, RPS11P1, NSD1, BCL3, ZBTB1, ZNF394, MXD4, KRT19, SIM1, C3, CRHR1, PTGER3, VSX1, BMP1, PINK1, SQOR,
SLF2, CCL17, EDA, FTCD, UBE2E1, ARL4D, UBOX5, TRAPPC9, VCX2, HABP4, EZR, TMED10, SLC25A37, MPG, MT1M, SLC25A32, TBCE, PYGL, STIMATE, FTH1, HMGA1, SORBS1, SYCP2, GRIN2A, COL11A1,
LAMA4, CAMK1D, TSC22D2, HMOX2, RASSF9, LDHA, SERPINB10, ART1, CAMK2B, MYOZ2, BCL7B, ANO2, UNC93A, SEMA3C, MED24, LRRN3, PDPN, SOX30, HMCES, ZFP36L1, LTB4R, LTB, ETS2, TCEAL2, BPNT1,
DCAF13, KIR2DL4, PYGM, DAPK1, HPGD, POU4F3, GABARAPL3, REM1, MZF1, GPAA1, RFPL2, NAP1L3, ALDH1A3, WNT5A, SERHL2, NUDCD3, PPP1CB, CLDN15, MFAP3, RET, FRMD4B, IGFBP5, LGALS3BP, ELOCP3, POLR3B,
MR1, PDGFC, RRAGA, WIZ, UBE4B, TBC1D9B, GHRHR, PRKCZ-AS1, BLVRA, RASGRF1, GADD45B, TRGV7, UGT2A3, AASDHPPT, CYP3A5, TIMP1, CNTNAP2, REEP1, SHFL, AMMECR1, BRF1, CFLAR, ELP6, CDADC1, XDH,
CHD5, CADM4, ZNF227, LRP1, GRIP2, IFI16, GDPD2, ADARB2, PTGDR2, SPI1, CNN3, TRIM9, RRAS, TRPA1, ANXA8, DGCR2, NUP160, HGD, RORB, NRXN3, TAPT1, RARG, MT1E, CIB2, HOXC10,
CSN2, RGS2, LXN, HES1, AKAP13, MTTP, IGLV3-25, TDRD1, JUN, L1TD1, INTS9, CCND2, PPP3CC, SELPLG, TPTE, LPP, TFPI2, ID2, OR1E1, RUNX1T1, NACA4P, IL17B, KAT8, PLA2G2E, ZC2HC1C,
CREB5, RNF6, KLF4, SEMA3B, KLRC4, SPRR2G, TPM1, NAB1, EFEMP1, RCAN3, SSR1, HPN, KCNE4, SSBP3, CDC42, GPX3, HS2ST1, YWHAH, GAS7, GATA6, LRRFIP1, SEPTIN7, IL13RA1, MGP, MUC7,
CD151, NR4A2, ANAPC13, MAOB, EIF1B, EIF4H, PTPN1, UBB, SOS1, CYP1A2, CHRDL1, PCSK2, GALNT10, MFN2, SIRPA, AMELX, PTEN, DCSTAMP, BAG5, IFITM2, CH25H, TARDBPP1, MAPRE3, FYN, AC012377.1,
CDO1, IL6ST, MTUS1, BNIP3, IFITM3, NPC1, MT1X, BCO1, UPK3B, LUM, PAFAH2, AL021546.1, KLF6, RP1-149A16.17, ATP2C2, WRAP53, MAGEA2, RAPGEF2, GPC1, POFUT2, TPSAB1, ORAI2, PARD6B, SERPING1, KRT8,
APBB1, SULF1, RARRES1, PDHA2, ARFIP2, DDX3X, IGF1R, NTRK1, HSPA1A, GATM, TUT1, DCHS1, TNFRSF13B, GULP1, CPE, TCOF1, DSC3, GJA5, LMNA, GLUL, TNN, KRT5, IFNA6, B3GNT1, IGFBP4,
IFITM1, MCM3AP, RPS27, KLK11, MUC3A, ADIRF, RUNX1, TMSB4X, U6, KLF10, HS3ST1, ABCB6, C7orf25, LHX2, LUZP4, ZNF224, CD36, AL928654.7, MAP2K7, HOXA10, GABRB1, RPL36AL, NUCB1, TMOD1, RGS11,
MYRF, GCNT1, EFCAB14, SLC6A20, CCL24, ANXA2, PGGT1B, YIPF6, ANK1, CRYAB, TSC22D3, MEIS2, CEBPD, TXNIP, DTX3, DCLK2, COL1A1, KCND3, PHLDA1, APOOL, TENT5A, GDF3, IGFBP6, ADCY2, TEF,
TRIOBP, ABCG2, DOCK9, UBC, PICK1, HSPA1B, UTF1, BTN1A1, PDGFD, ATP10B, HCG9, TTLL2, TRADD, LEPROT, HEG1, APOBEC3G, RIOK3, MCL1, PAX9, RAB4B, IER2, CFAP46, FLG, PSAT1, AGFG2,
DNAAF4, ADD1, CALB1, RAP2A, NF1, LY6E, SLC38A12, AL109749.1, GNAS, RTL8C, MIR1226, DESI2, SIX3, C4B, IKBKG, MC2R
